Organism: Homo sapiens
Source: Enrichr library DisGeNET
Set type: genes associated with a disease
Resource: https://www.disgenet.org

Genes (307):
NME1-NME2, DNMT1, GSTT1, CXCL13, CXCR5, MGMT, IL1B, CYP2E1, NR1I2, TREM1, SYT1, TLR4, MIF, IFNGR1, ATP12A, MDM2, DECR1, CYP1A1, PPARG, TNF, HES1, CYP2C19, BAX, PROCR, REM1,
GJA1, FHL1, CDX2, CHI3L1, PIK3CB, TPPP3, IL1A, FOS, CYP2C18, CDC42, RAC1, UMOD, CTCF, CAV1, TLR1, TFF2, VAV1, ASCC1, WNK1, TLR9, CDKN1C, TRIM21, DEFB1, IL4, CCL22,
NME2, ERCC2, HDAC6, MIR30D, PWAR1, CYP2C9, AGT, TP53AIP1, VEGFA, FOXM1, JAG1, SMAD7, LONP1, GATA5, HLA-C, BMP4, ACTB, XRCC1, TNFRSF1A, ATG16L1, ABCB1, CXCL8, JUND, MLRL, HLA-DQB1,
DEFB103B, PTGS2, SERPINE1, TIMM8A, HBEGF, PGD, FUT6, GATA3, IFNG, TIMP1, HSPA4, BCL2, MIR30B, LOX, FUT3, TGFB1, HGF, ROS1, ARHGEF7, PSCA, HPGD, IL1R1, BMP2, TACSTD2, JUN,
CCL3, APOBEC3B, PIM1, IL13, MPO, IL2, FHIT, ATF3, GABRA6, CARD8, COL11A2, SLC52A2, FOXO3, S100A8, TLR10, LEP, PARP1, MIR210, ATN1, NDRG2, GSTP1, FOSB, F2R, MADCAM1, JUNB,
CDKN2D, DEFB103A, HSPD1, CD40, TFF1, SLC22A3, ANXA4, PTPN6, PEBP1, TBC1D9, TRAF1, APC, REG1A, CXCR1, GAST, FAM168B, TLR5, CXCL1, IRF5, THBD, CXCR2, CD14, STAT3, IL23A, TEAD1,
MUC6, AQP3, IL17A, RAD51, TP53, THBS1, CD44, TRIB3, CDH1, ADAM10, NLRP12, LILRB1, IRX1, ERCC8, CCL20, PDIK1L, MT-CO2, MYD88, TP73, MIR21, AICDA, AMPH, ACE, HMOX1, RELA,
ERCC3, IL6, MAP3K7, SOX2, CD69, ERBB2, IFIH1, GORASP1, MTHFR, TGFA, OGG1, SPP1, KHSRP, MIR155, ABO, SMAD4, PIK3CD, AKT1, GSTK1, MMP3, GHRL, IL18, ZNF610, BIRC3, MBOAT4,
JAK2, PTPN11, SHH, CYP1A2, EGFR, APEX1, MMP1, MAP3K3, CDA, IL17D, GJB1, FOXP3, UCN, HFE, CDKN2A, GSTM1, IL1RN, AREG, LOC102723996, GNE, MIR9-1, CCL2, MUC5AC, ATP4A, RUNX3,
ATOH1, CTNNBL1, PGC, SFTPD, XRCC4, MBL2, XRCC3, LTA, CAT, HLA-DQA1, CTSK, MUC1, CD274, GLI2, TFPI2, NOX1, CASP1, CCL5, HLA-DRB1, SST, PHGDH, MMP9, NFKB1, FUT2, HPYR1,
F9, SLPI, IL22, SLCO6A1, MMP7, IL2RA, MAPK3, GRP, HSPA14, CIB2, NOD2, MIRLET7B, CASP3, TNFSF15, ARHGAP24, EIF4EBP1, CAMP, RBM45, ALDH2, PIK3CA, IL10, GAB1, ISG20, CCR6, TLR2,
PIK3CG, FBLN1, SAT2, MTG1, LGR5, SSTR1, SERPINB2, PTK6, DCC, ICOSLG, CACUL1, CLDN1, GATA4, NOD1, SSTR3, CTSZ, EGF, MIR375, MOS, ODC1, MIR223, ICAM1, GKN2, CXCR3, POTEF,
NR2C2, IRGM, MALT1, GHRH, CALR, NOS2, IL32

Set: Infection caused by Helicobacter pylori
